Organism: Candida albicans SC5314
Source: Gene Ontology annotations
Aspect: molecular function
Evidence codes: IBA biological aspect of ancestor; IDA direct assay; IEA electronic annotation; ISA sequence alignment

Genes annotated directly (3):
- CAALFM_C504940WA (uncharacterized protein): enables, IDA PMID:8489504; IBA
- MAL2 (oligo-1,6-glucosidase IMA1): enables, IEA; IBA
- ROT2 (glucan 1,3-alpha-glucosidase ROT2): enables, ISA PMID:17933909

GO term: alpha-1,4-glucosidase activity
Catalysis of the hydrolysis of terminal, non-reducing alpha-(1->4)-linked alpha-D-glucose residues with release of alpha-D-glucose.
Identifier: GO:0004558
Parent terms: is a alpha-glucosidase activity
